Organism: Homo sapiens
Source: miEAA, miRPathDB GO Biological process mature

microRNAs (2):
- hsa-miR-148a-3p
- hsa-miR-33a-5p

microRNA set: negative regulation of epidermal growth factor-activated receptor activity
